Organism: Rattus norvegicus
Source: Gene Ontology annotations
Aspect: biological process
Evidence codes: IBA biological aspect of ancestor; IDA direct assay; IEA electronic annotation; ISO sequence orthology; ISS sequence or structural similarity; TAS traceable author statement

Genes annotated directly (14):
- Abcc1 (ATP binding cassette subfamily C member 1): acts upstream of or within, ISO
- Alox5 (arachidonate 5-lipoxygenase): acts upstream of or within, ISO | involved in, TAS PMID:3417684; ISS; ISO
- Alox5ap (arachidonate 5-lipoxygenase activating protein): acts upstream of or within, ISO | involved in, IDA PMID:19075240; IDA PMID:2300173; IBA; IEA; 1 more
- Camp (cathelicidin antimicrobial peptide): involved in, IDA PMID:24990383
- Fcer1a (Fc epsilon receptor Ia): acts upstream of or within, ISO
- Lta4h: involved in, ISS; IBA; IEA; ISO
- Ltc4s: involved in, IDA PMID:14637132; IBA; IEA
- Mgst2 (microsomal glutathione S-transferase 2): involved in, IBA; IEA; ISO
- Mgst3 (microsomal glutathione S-transferase 3): involved in, ISO
- Pla2g1b (phospholipase A2 group IB): involved in, ISO
- Pla2g4a (phospholipase A2 group 4A): involved in, ISO
- Pla2g5 (phospholipase A2, group V): involved in, IDA PMID:11106649; ISO
- Prg3 (proteoglycan 3, pro eosinophil major basic protein 2): involved in, IEA; ISO
- Syk (spleen associated tyrosine kinase): acts upstream of or within, ISO

Further genes annotated to more specific terms (2):
Ggt5, Ggt1

GO term: leukotriene biosynthetic process
The chemical reactions and pathways resulting in the formation of leukotriene, a pharmacologically active substance derived from a polyunsaturated fatty acid, such as arachidonic acid.
Identifier: GO:0019370
Synonyms: leukotriene anabolism; leukotriene biosynthesis; leukotriene formation; leukotriene synthesis
Parent terms: is a leukotriene metabolic process; is a icosanoid biosynthetic process
Child terms with annotated genes: leukotriene D4 biosynthetic process (2); leukotriene A4 biosynthetic process (1)
